Compound: CABAZITAXEL
Species: Homo sapiens
Database: DGIdb

Targets (21):
- TUB (TUB bipartite transcription factor): TTD
- TUBB2A (tubulin beta 2A class IIa): inhibitor; ChEMBL
- ABCB1 (ATP binding cassette subfamily B member 1): PharmGKB
- TUBB2B (tubulin beta 2B class IIb): inhibitor; ChEMBL
- IGF2 (insulin like growth factor 2): CIViC
- TUBA4A (tubulin alpha 4a): inhibitor; ChEMBL, TdgClinicalTrial
- TUBB3 (tubulin beta 3 class III): inhibitor; ChEMBL
- TUBA1C (tubulin alpha 1c): inhibitor; ChEMBL
- TUBA3C (tubulin alpha 3c): inhibitor; ChEMBL
- CYP2C8 (cytochrome P450 family 2 subfamily C member 8): PharmGKB
- TUBA1A (tubulin alpha 1a): inhibitor; ChEMBL
- TUBA3E (tubulin alpha 3e): inhibitor; ChEMBL
- TUBB4B (tubulin beta 4B class IVb): inhibitor; ChEMBL
- TUBB1 (tubulin beta 1 class VI): inhibitor; ChEMBL, PharmGKB, TEND, TdgClinicalTrial
- CYP3A5 (cytochrome P450 family 3 subfamily A member 5): PharmGKB
- TUBB6 (tubulin beta 6 class V): inhibitor; ChEMBL
- CYP3A4 (cytochrome P450 family 3 subfamily A member 4): PharmGKB
- TUBB4A (tubulin beta 4A class IVa): inhibitor; ChEMBL
- TUBB8 (tubulin beta 8 class VIII): inhibitor; ChEMBL
- TUBA1B (tubulin alpha 1b): inhibitor; ChEMBL
- TUBB (tubulin beta class I): inhibitor; ChEMBL, GuideToPharmacology
